Phosmet CTD 00006534
Homo sapiens, Enrichr library DSigDB

Set type: genes related to a drug: targets, kinase assay hits, perturbation signatures and literature links
Resource: http://tanlab.ucdenver.edu/DSigDB/DSigDBv1.0/

Genes (16):
ABHD5, CYP2C19, CYP2C9, EHMT2, GSTO1, HPGD, IL13, IL17A, MAPT, PHOSPHO1, PLIN1, PLIN5, PLK1, PRMT1, TNF, VDR
